# TGIF1 (TGFB induced factor homeobox 1)

Organism: Homo sapiens
Source: ChEA3, GTEx co-expression library
Content: the 300 genes whose expression follows the factor's most closely across GTEx samples

Co-expressed genes (300):
LTBR RBM7 EIF4A1 OSMR CDKN1A RELA RUNX1 SLC39A1 FAM217B AMIGO1 RPS6KL1 PPP1R3F DYNLL2 ROGDI OTUD6B-AS1 SLC30A7 ABHD14A PPRC1 CCDC71L TRAF3IP2 CEBPD PUM3 RNFT2 SLC38A2 C3orf18
MMP14 B4GALT1 MAPK9 HNRNPF ANK2 CDIP1 CCDC106 MKKS FRS3 WTAP ATP6V0E2 SNHG33 KIF3A RND3 RAB13 PIN1 MAPT TNFRSF1A CLASP2 EFR3B IL1R1 SLC1A5 DYNC1I1 APBB1 REEP2
AMMECR1L MPP2 WDR7 SLC2A11 LINC01963 KIFAP3 UGCG CNOT12 ADGRB3 CCNL1 ZFP36L2 RIMKLA NDRG4 TTBK1 TMEM161B-DT CAMTA1 KIAA0408 SCAMP5 SHC1 MAPRE3 ATPAF1 PNMA8A GDAP1 FAM168A CALM1
BTRC AKTIP NDRG3 GNAO1 FAM169A EID2B ACSL6 RBMS1 COA5 CAMK2B PGBD5 ZNF835 HDHD2 TERF2IP SCN2B KIF1B HMGCLL1 THYN1 TTC7B CACNA1B FOSL2 MYC CYFIP2 NFKBIZ ZNF217
ANKRD46 CELF4 PWAR6 KCNQ2 KIF1A DDX21 SEC61A2 CCDC92 PTBP1 SCN3A TCEAL5 TMEM115 MYOF SYNJ1 STOX2 MOAP1 DCTN1 GDI1 EVI5L TCEAL2 CDK5R1 NOL4 TNFRSF10B NYAP1 KLHL22
NAP1L2 SYT11 ZNF800 ATP6V0A1 RIPPLY2 MAGEE1 RALYL H2AZ2 DOCK3 ACTL6B NUDCD3 GDAP1L1 PREPL NCAM1 LRRC4B CADM2 FNDC3B AAK1 RAB39B MAPRE2 NXT1 ADAM23 ABHD10 BRSK1 LINC01265
MYT1L CDS2 GNAZ TSPYL1 FRRS1L TCEAL6 KCNJ9 VAMP2 MAPK8IP2 KLC1 ADM TCEA2 APBA2 CEND1 ACBD3 ETS2 ABHD8 BEX4 GPRASP3 MAP6 RUNDC3A SYT3 SV2A PSIP1 SNRNP25
ICA1L FAM241B PRRT3 STMN3 JPH4 CACNG7 ITPRIPL2 AP3B2 RAB9B B4GALNT1 CDK2 ATP1A3 NFIL3 KIF21A ADD2 KCNA2 MGAT3 GRIA2 PRKACB SBNO2 ARL3 KIAA0319 NEURL1 TEF DHX15
B4GAT1 LMNA SNAP91 LYSMD2 APC2 GDPD1 NECTIN2 ATP9A THADA TAGLN3 ADGRL1 FAIM2 BEX2 DNM3 CCNT1 LHFPL4 PRKCZ TMEM59L UBE2D3 TSPAN7 MAP7D2 MAFF STAT3 NGRN SIRT3
NNMT FBXO41 GPR19 WDR17 ZNF410 SVOP KRT222 PODXL2 HSDL1 IGIP JAKMIP2 BTBD8 TRIM37 PDZD4 TRAPPC6B DLG4 SYNDIG1 SERP2 CHRNB2 NMNAT2 ARHGEF9 KIF5C ATP6V0E2-AS1 SNPH CADPS
GABRB3 NDUFA5 BSN SEPTIN3 ZER1 SPTBN4 UNC79 RAB3A CHST10 FOXRED1 AP3M2 KNDC1 CASKIN1 NOTCH2 GNL2 TPPP CRMP1 FAM171A2 CXXC4 STEAP1 NALCN DENND6B AGAP2 PARD6A RNF208
ASTN1 NKIRAS1 LRRTM2 LRRTM3 MANEAL ZNF428 FAM131B SNAP25-AS1 CTXN2 CSMD1 KLF6 FSD1 DNM1L APOO BRINP1 YTHDF2 CA11 TM9SF1 VSTM2B ZC3H12A ASIC1 ETF1 ATCAY DENND5B RABL6
